Organism: Homo sapiens
Source: Enrichr library Jensen DISEASES
Set type: genes associated with a disease
Resource: http://diseases.jensenlab.org/

Genes (25):
- AIMP1 (aminoacyl tRNA synthetase complex interacting multifunctional protein 1)
- ARSA (arylsulfatase A)
- ARSB (arylsulfatase B)
- ASPA (aspartoacylase)
- EIF2B1 (eukaryotic translation initiation factor 2B subunit alpha)
- EIF2B2 (eukaryotic translation initiation factor 2B subunit beta)
- EIF2B3 (eukaryotic translation initiation factor 2B subunit gamma)
- EIF2B4 (eukaryotic translation initiation factor 2B subunit delta)
- EIF2B5 (eukaryotic translation initiation factor 2B subunit epsilon)
- FA2H (fatty acid 2-hydroxylase)
- GALC (galactosylceramidase)
- GFAP (glial fibrillary acidic protein)
- GJC2 (gap junction protein gamma 2)
- HIKESHI (heat shock protein nuclear import factor hikeshi)
- HSPD1 (heat shock protein family D (Hsp60) member 1)
- HYCC1 (hyccin PI4KA lipid kinase complex subunit 1)
- LMNB1 (lamin B1)
- PLP1 (proteolipid protein 1)
- POLR1C (RNA polymerase I and III subunit C)
- POLR3A (RNA polymerase III subunit A)
- POLR3B (RNA polymerase III subunit B)
- PSAP (prosaposin)
- PYCR2 (pyrroline-5-carboxylate reductase 2)
- SUMF1 (sulfatase modifying factor 1)
- TUBB4A (tubulin beta 4A class IVa)

Gene set: Leukodystrophy
